HES3 (hes family bHLH transcription factor 3)
Homo sapiens, ChEA3 tissue library, ovary

Content: genes co-expressed with the factor in samples of this tissue

Co-expressed genes (300):
VAT1L OTX2 WNT8A LIN28A RP11-640N20.9 CER1 POU5F1 PMEL GET1P1 VRTN GHRH COL2A1 SPSB4 ZIC2 PRTG TUBB2B RP1-302G2.5 FGFBP3 RP11-241F15.9 RP11-486M3.3 ZSCAN10 WNT10B GBX2 EDNRB RP11-29O6.2
PAMR1 ART5 RP11-132A1.6 TAC3 RP11-318G8.1 TUBB2A RP11-83M16.4 MLN NR6A1 RAB28P4 GIP SOX21 RPL39P38 TAGLN3 WNT1 CST11 TEX13B LHX2 AMELY KRTAP13-4 TRIM71 MVD NKX1-2 CLYBL GYG2
XKR8 MUSTN1 RP11-168A11.4 SOX2 CNTNAP2 AC104306.4 GLIPR1L1 SLC2A3 TCEAL7 RPL3P13 PFKFB4 GABBR1 DRAXIN EXOC3L1 AC007881.4 RP11-712C19.1 SBK2 H2BW1 RAC3 NES OLIG3 HAUS4 DBX1 SLC7A3 VCX2
XPNPEP1 RP11-585F1.8 EPO ASMTL GDPD2 RP11-277E18.2 ERICH2 MAD2L2 GALR3 SLC35F1 TPT1P7 RP11-119H12.3 FDPSP6 RP11-732A19.1 AC090774.2 RP11-533K9.3 NMNAT1P3 RPS3AP6 EEF1A1P41 RP4-798A17.5 CDX1 ARID3B RPL21P126 RP11-565J7.1 TRAPPC13P1
CTB-88F18.3 ABC13-48559800H2.2 VCX3A RP11-416H1.1 RP11-303G3.6 FSD1 RP11-281J9.1 VN1R46P RPLP0 C8orf58 AC009474.2 FDFT1 SNX18P8 VCX RP4-669L17.8 ZNF581 MMS19 CTNNBIP1 PRDM14 RP11-88H1.1 RP11-227H15.7 RP3-431C21.1 RMI2 RP11-753E22.2 RP11-591L14.1
ATP1B3P1 DEFB134 RP11-435I10.3 RP11-307O1.1 SNRPN ARHGEF25 SEMA6A FRAT2 AC018641.7 AVP RP5-831C21.1 PUDP RP11-744K17.3 APOBEC3AP1 CTD-2312P21.1 RBPMS SALL1 TPMTP4 FAM218BP AL357140.1 RPL39P33 CRABP1 LARP7 FKBP1B NPM1P17
BACC1 RSL24D1P11 YWHABP1 COPG2 SOX3 PKDCC HDAC3 CLDN6 TTYH1 FTH1P14 NPIPB11 CFDP1 JPH4 CTB-50L17.10 APBB1 AC012314.1 AC012314.2 AC012314.3 AC012314.4 AC012314.5 AC012314.6 NANOS2 RND2 ERG28 BLMH
AC087163.3 TUBB4BP6 AC092933.3 MMP23A KLHDC3 PODXL SALL2 RP11-267M23.7 ADAM23 BEND5 SLC25A1 CTD-2007H13.1 RPL12P46 RPL23AP28 SP5 CIB2 NKX6-1 LTA4H RP11-34P13.15 MYL6B TRAJ49 FIGNL2 PIH1D1 TSPAN18 SLC29A1
CTB-161J7.1 RPL19P13 SALL4 SLC26A6 DNMT3B RAB28P2 RP11-295H24.3 NT5C3B AC073325.2 KPTN RPS12P21 SFRP2 RP11-432M8.13 PDLIM7 CERS1 CDC34 NOP53 RP11-155G14.5 AGPAT4 RPLP1 JAM3 PAX3 NASP CSRP2 LL0XNC01-240C2.1
FYN AC009477.7 RP1-52D1.1 TMSB15A FZD7 RPS23P10 AF038458.4 SLC25A1P4 GLOD4 DACT1 TUBB2BP1 MDK AC083822.2 RPL13A CTD-2282P23.1 GPR61 EFNB3 NRBP1 RP11-250H24.2 PIM1 BCL2L12 GH2 RP11-54O7.10 RP11-726G23.2 MCHR1
MTFP1 RBPMS2 RP11-1085N6.1 COL26A1 RPS20P1 KARS1P2 DYNLT3P2 REEP2 VCX3B RANP2 RP1-199H16.6 CTB-113I20.1 RP11-161H23.8 RP11-586D5.3 SLC75A1 OR4D7P AC004556.1 RP11-241K18.2 CA11 CTC-224D3.1 COX7A2P1 ENPP7P11 RP11-322N21.2 CDRT4 GINS2
RP11-302K17.3 RPL31P35 AC104843.4 TEDC2 RPL35AP3 PLPP7 RPS5P7 IGFBPL1 RPSA2 GS1-531I17.3 RP11-216P16.6 PMF1 TMEM97 RCOR2 RP11-973N13.5 POLDIP3 SMARCD1 HES5 ELOCP28 RPL23AP4 TRAPPC1 CDT1 CZIB GNG8 ERCC2
